# subbrachial nucleus, rostral part

Organism: Mus musculus (genes given as human orthologs)
Source: Harmonizome dataset Allen Brain Atlas Adult Mouse Brain Tissue Gene Expression Profiles
Set type: tissue
Association: gene-tissue associations by differential expression of gene across tissues
Measurement: gene expression by in situ hybridization

High expression (991):
EIF3L, ZNF580, ILDR1, SLC30A1, NID1, NOTCH3, GRP, MICALL2, SUSD5, DMRT1, SLC22A8, DMRT3, ZC3H7B, RUMY1, BCHE, NFYC, HP, NT5C2, ST3GAL6, OR4D5, STK33, MYL9, C15orf40, ATP2C1, SERPINB13,
CKMT2, TMEM216, PTH2R, NR2E3, LRRC19, ELL3, ZNF691, TSC22D2, BARX1, SLC38A11, NOP58, PHEX, VPS18, UNC45B, INKA1, FAM180A, MBTD1, PRMT7, GGN, ATR, TMEM240, SNX4, SEMA3D, SYPL2, VSTM4,
TACC3, EGFL8, SELENBP1, MMS22L, GBP6, ZNF35, ADAMTSL1, PHAF1, FBXW5, HDAC2, TTC21B, MFNG, HIPK4, GPR15, ANGPTL3, DPY19L4, OR8H1, UGT3A1, ARSI, LOC102723899, RAD51D, DYNLT5, CALCRL, C5orf46, TRIML1,
WNT3A, COP1, IGHMBP2, SLC6A20, C1orf185, CCR8, OR1M1, GRN, CFAP74, AP1M2, OLFML3, HAUS3, IL12RB2, TOMM40L, SPATA21, SLC25A45, COLEC12, THOC1, HDAC10, DNAH8, DCAF6, EDN1, OVCA2, MAD2L1, CDH19,
EEPD1, TXK, ZPLD1, BCAS1, NXNL2, PRDM6, SLC13A3, ZNF627, CD14, ZNF711, PQBP1, GFOD2, CENATAC, SMIM1, GPR141, AAMDC, PDCD2L, RNASEH2B, ACKR5, ABCA1, EFNA2, ART1, LTBP4, LRIG3, UBE2L6,
RPS27L, DPYS, TRIM68, SLC6A13, CAPRIN2, CFL2, ABCA6, NEU4, BNC2, APOC4, RBM41, TRMT44, NID2, DKK1, KATNA1, RNF135, NR1H3, MLLT6, KCTD18, TIRAP, PFN4, GLI2, SH2D1A, MRPL44, SLC16A3,
ZFYVE19, KNL1, UGT1A4, DCLRE1C, SYTL3, IFI16, CYTL1, RNASE9, MUC5B, CFAP20DC, NRL, C1QC, ABCC8, FCGRT, ZNF583, POP7, KIRREL1, NFKBIL1, SOCS4, PARP10, GRPEL2, MAD2L1BP, SEMA3F, COL1A2, HIGD1C,
VWF, GATA6, GAL3ST4, GNA12, FGD4, CENPU, GASK1B, ACTRT3, PROS1, FGF5, ZNF524, CFAP119, FIGNL1, BTBD6, FCMR, AQP8, MET, PDE3B, HEPH, IRF7, PARP3, NXT2, ZNF174, CTSF, SPATA46,
IL2RA, MMP10, SUPT5H, SNTG2, ZNF334, ITM2A, C8orf76, RPE65, CCR2, OR52I2, CST8, STMND1, ITGB7, SDHAF2, BLOC1S4, ASB1, CEL, WDR44, ALDH1A2, RPP40, NMNAT1, CHAT, ZNF780B, LOXL4, ITK,
AP1G2, IAPP, UNKL, FAM110C, FHL5, ANGPTL2, CFAP276, SYAP1, IL18R1, PPA2, TMEM150B, SCAF11, TERF2IP, RBPJL, SPARC, IDI1, IL33R, SLC30A8, CHSY1, FAM89A, TBX19, MEGF6, C15orf61, TBATA, BTC,
GCM1, KPNA4, SERPINB7, GOLT1A, TMEM82, SEPTIN14, TCF19, DNLZ, TKTL2, SERPIND1, SLAIN2, UBTD1, GRXCR1, CRNKL1, RHBDL2, UTP11, IL24, GXYLT1, STIL, OTUD6A, CDC14B, RPL37, ADGRE5, LILRA5, FCRL1,
LCN12, LY6G6D, RAB20, TNFRSF18, SLC2A8, MYF6, MAGEE2, ZNF567, MYOCD, DRAXIN, CIC, PPIF, DTNA, LRCOL1, GJB6, CHST11, NYX, SLC3A1, PCDHGC4, PCDHGA4, CMBL, ZFYVE26, ZMAT1, ZBTB6, RRP9,
UGT1A1, TMEM64, CCDC27, GATAD2A, PRF1, FOXD1, COPS7B, PPP1R21, RHOH, NMI, LYG1, ARR3, NUDT17, NADK2, PHGDH, SDR9C7, WDR11, ACSM5, LOC100129520, CBLN2, PDXP, S100A1, PP2D1, TGFB1, NTAN1,
MGP, TNFRSF1A, ECM1, KCNU1, UPP1, CCN5, DUOXA2, TIFAB, STOML3, PABPC4L, SPMIP5, SLC27A3, GPC5, HES3, TLL1, NEURL3, STX19, MGAT4C, CTRC, PHF7, REEP3, LRRC39, BLZF1, SLC6A12, ADGRF4,
GAMT, COMTD1, CPXM2, FOXR2, DESI1, ZFP36, CES3, NUP160, RBP2, KRT79, TMEM140, CCDC158, COL4A6, KCTD19, AIFM1, ANKRD16, UNC13C, TXNDC16, HEPHL1, PRKAG3, STYXL2, HAS1, ZNF420, PIGN, PRELID2,
NR1H4, ABCA9, VSIG2, BST1, FBXO47, PIAS2, IL1R1, AMN, F13B, APOA2, ADCY10, GDF2, JMY, SPAG4, MOCS3, SDHAF3, CLEC4M, RAD9B, NEDD1, ARMH3, LGSN, VCL, COXFA4L3, PTF1A, C4orf36,
CDCA5, CYB561A3, CIP2A, BCL2, TNS3, ANKIB1, COL1A1, MCM5, OTOP3, TRIM8, FITM1, SPECC1, PEX12, BCL2L15, C16orf78, TMPRSS11D, CSHL1, SIX1, CNOT6, SPINT4, NEMP2, CLPSL2, SP6, PRSS58, RBM48,
TMEM232, MPPED2, AIRIM, NQO2, NR6A1, BRCA1, RFT1, LY86, UPK1A, SPIC, POU3F2, ADGRD1, ADAMTS7, KPLCE, ENG, GDPD1, ITGB2, RFC2, CSAD, SLC25A53, HPGD, TCHHL1, DDX4, ERAS, GPR146,
CD3D, BTNL2, UTP15, SRGAP1, ETV2, SCX, NIBAN2, HLA-DQA1, TUBA1B, ZNF692, C6orf118, NFRKB, ACADVL, VCAM1, ZFP41, LRWD1, PGM5, FLI1, DIAPH3, MRGPRX1, GRAP, FAM47A, CFAP184, GK5, VTN,
CFH, YWHAZ, POLQ, GPX5, IKZF4, SYCP1, LRP4, ARHGAP30, ELK4, PEAR1, MORC1, WIPI1, TRNAU1AP, ZNF605, DCHS1, ZNF367, KIZ, ZSCAN29, OSER1, SLC43A1, GTPBP10, BOLL, CPA2, KLF2, ASF1A,
BMP2, C1orf52, BMP5, PDGFB, ZNF354C, PSMB5, UCHL1, ARRDC3, LRMDA, CUL1, ADAM20, TSPOAP1, IRX4, LRRIQ3, TGIF2, MPV17L2, PAX3, MRI1, UBAC1, LOC152586, MMP8, UBXN2A, SMC4, ARHGAP28, FAT4,
COMMD1, OR51F2, TNNI2, DHRS1, GPX8, TAF3, WIPF1, MBD5, UVSSA, OR11A1, ZDHHC16, RALGDS, TMEM126B, CHP2, C7, PRRG4, PARP14, TRMT10B, RAB39A, PAQR5, NDC80, MYCL, IL10, CYP3A7, THBS2,
GATA4, EFEMP1, PARP12, RBM6, CES4A, COL13A1, MZT1, SGK2, THTPA, TEAD2, LIPM, PAX5, CHRNA7, SERPINH1, SLC16A12, ZBTB49, MYO3B, HORMAD1, JHY, PCYT1A, LPCAT3, ZNF496, RASSF7, UACA, CTSC,
RBAK, HTR2C, AMDHD1, TAAR2, NIFK, SPAM1, CCN1, NUP42, ICOS, ATF7IP2, SAP18, WDR38, SLC22A25, FAM221A, PLEK2, KIRREL3, RASIP1, GLYAT, GRK6, ITGA11, RAB44, TAS2R42, PCGF3, SH3TC2, CD300A,
B4GALT2, PRR9, SMURF2, NSF, GIGYF2, PLD4, WNT9A, SLC10A6, WDSUB1, TAAR9, TMEM221, RSL24D1, SLCO2A1, TMEM91, GZMK, PCDHA6, CAVIN4, TRIM71, PASK, HVCN1, GRAMD2A, CREB5, TKFC, YEATS2, NIPAL1,
CFAP53, IER5L, UBE4A, MTG2, HAL, ARK2N, NUP88, ZBTB12, PLCH1, LCN2, CNBD2, TMEM61, EGFL7, CBY1, BPGM, ANKRD23, UTP4, SAMD4A, OXLD1, CCDC121, ZBTB37, PIERCE2, F8, S100A5, KCNMB2,
GJB2, RAB21, OR3A3, TMEM171, AMPD1, SDS, JMJD6, NEK2, FBXO43, ZC4H2, RBM18, NKAIN3, PTPN21, SMOC1, MICB, ZMIZ1, TIFA, BCLAF1, ANKLE1, ZNRF2, ACBD6, SERP1, OR13A1, ACOT8, KRT76,
KHNYN, LBR, STAT5A, FRMD6, CIAO2A, IGF2, ECI1, ZNF317, SLC26A11, GSTM4, RWDD4, ZFHX3, RPS19, AZI2, CA3, FPR2, CD36, RAG1, INTS14, VAX2, SLC2A1, FAM161B, GARIN1B, PLAT, MFAP5,
LRRC56, PHF10, NHLRC2, SIX3, COX10, SAMM50, MRO, MMP21, LAT, ABO, LYSET, LARP7, SUCLG2, GLOD4, CUL2, NALCN, SLC19A1, IL10RA, CAVIN1, LEPR, NINJ2, PLCZ1, MAD2L2, BMAL2, CDK2AP2,
NEUROD6, MYOC, GJA5, PIP4P2, NRARP, USPL1, TDRD5, PCDHGA6, PDZD7, LAS1L, APBB1IP, FNDC8, TSPO2, TK1, KRT8, PWWP3B, VEGFA, TREX2, TTPA, GCM2, HPSE, VSIG8, FAP, C10orf53, GOLPH3L,
CCL19, SMPDL3B, CPED1, CPA4, CCDC159, SDR39U1, C11orf97, ADAD2, PGF, AHNAK, NEK4, MTM1, PRKX, BDH2, PCID2, C8orf74, SLC25A20, LIMA1, HK3, ANKRD26, NUPR2, CXCR5, PNN, PRXL2C, RPL24,
POLE2, LIMS2, PPIA, CLEC4G, TMEM174, FBN1, SPATA19, RAD9A, AP2M1, SOAT1, GSTM5, AK1, SEC14L3, TBXA2R, RWDD2A, ACTL9, SLC35D3, AMIGO3, TM4SF4, RGMB, DNAJC18, CCDC14, KANK3, DOCK5, LCP2,
ING4, PLXDC2, SYNGR4, CHST6, CCL20, CYSRT1, PALLD, B3GNT8, PKIA, RPL12, AEBP1, PLAU, UBAP1, MOS, CTR9, GLP2R, ALDH7A1, CNTNAP1, MEX3A, NAT8, C2CD3, TRIM6-TRIM34, OTOP1, DENND1C, PNMA3,
ALOX12, ERICH1, CCR1, SSTR3, YBEY, SCARF1, MUM1, OR7A17, CLDN18, LRP5, EIF2B3, DNAJC19, OCRL, C1orf162, TMEM208, MYLK4, ITGB3, SCRG1, DESI2, PPAT, PCCA, DSE, BAIAP2L1, TSHZ1, MXRA8,
MYO1C, TEX13A, TOX, CP, GPR151, ANKRD9, DDX6, TMEM267, MAPT, GANAB, CARD11, TESPA1, RUNX1T1, FKBP7, ANKEF1, NKPD1, OR10S1, CEP250, ERMAP, CTSE, CSRP1, ARHGAP6, ACSF3, YAE1, FAAP24,
RTL4, SGCE, GRTP1, DENND6A, ZNF778, PIGM, SOAT2, TMEM181, TATDN2, ABCA8, ITIH2, FBXW9, SLC9A4, MRRF, ELOA, LCN6, SLC27A5, JRKL, MAB21L4, RINT1, OR10P1, FYCO1, MRC1, OLIG1, TAP2,
SLC16A11, TES, OR2T1, PRPF4, RASAL3, SASH3, FZD1, PIDD1, MFSD2B, BCO1, TCIM, KLB, ASPN, TSC1, ATP5MC1, SIX5, METAP2, CLDN17, NUP85, CAD, C5, OOSP2, ARPC5L, RASL12, CHRNE,
GNG5, TSPAN8, CYSLTR2, RAB17, NINL, B3GNT4, RIPK1, LPO, EFCAB9, CENPE, GAB3, FREY1, TSPAN2, CCDC182, CAPG, ACER2, CD48, POLR2C, ASXL3, MCOLN2, RAB19, PIGW, RNASE12, TEK, PTGDS,
KRTCAP3, FZD2, ZNF658, ACADSB, TINAGL1, TEX47, TEX12, LSP1, CREB1, PRDX4, LAMP2, ABCA12, SKP2, NLRP4, C11orf24, IL17RD, SASH1, LAYN, DEUP1, MYO1F, IRX3, FBXO24, ARHGEF6, CD200R1, PCDHGB3,
OR5I1, CLU, TLCD4, AXL, L3MBTL1, DUS2, NCF1, PLPP5, PCED1B, PTHLH, IFNB1, KCTD13, CPSF2, ORMDL1, NOP2, ADAP2

Low expression (602):
OR4N5, MIER3, TMEM273, DRAM1, MATCAP1, TMED3, MSH4, ACTBL2, PLSCR4, PSMD13, GUCY1B1, VHL, NDUFA7, TLX2, PARP4, LRRC8D, EBPL, MRPS23, ACVR1, BABAM2, ADAT2, LGR5, CAPN3, GIMAP4, CEP55,
TMEM204, MRPS25, SRL, ARMCX5, RABGAP1L, UTP25, ZNF799, FAM117A, H1-2, DNAH6, TIGD3, THADA, C16orf86, CYB561D2, TEX261, RAPSN, LMF1, RETREG1, PRAP1, IRF8, ENTPD5, SH3PXD2A, NSUN6, IFT140, SRD5A3,
TMEM121, B3GAT3, FSD2, FILIP1, EIF2S1, DEPDC7, RIPK3, C10orf90, DLGAP5, FAM170A, HOXA2, TMEM209, MORN1, PPP1R2, ATOH8, IL36A, CRYBG2, CCDC97, GHRH, MOSPD2, ETFDH, TONSL, XIRP2, NHLH1, SLC10A1,
GNS, NCOR1, SYK, METTL5, BCKDK, CCDC185, RIIAD1, ASB14, ZNF628, C20orf96, DUSP9, CCDC122, RBKS, HOXB1, WDPCP, FASTKD2, NOTUM, OSM, HMBS, CMPK1, RIOX2, PDCD6, PATL2, CASC3, SPECC1L,
KRTCAP2, LEMD3, FREM1, RIDA, METTL9, ANKRD61, RALA, BMPR1B, QTGAL, CABLES1, RB1CC1, UBE2Q2, RGS20, USO1, SPMAP2, CTBS, C1orf74, AP1AR, FOXN4, STK3, ATAD2B, CAPSL, TRARG1, AMER3, DDX47,
TCFL5, OR51I1, DDX21, MTO1, LY6G6C, USP53, FHAD1, LMLN, PROK2, RPL35, VEPH1, BIRC5, HMGXB3, LIMD1, SNRPB2, APOM, SAXO1, FDXR, KRT14, TTC9C, CC2D1B, SMYD1, RPP25L, OBSCN, SMIM5,
PURG, GPRIN2, BBS5, ONECUT2, ZNF146, LSM3, CLN6, ZNF260, WNT7A, XKR5, UTP14A, OR1S1, AAR2, SRR, ASIC5, COLEC10, BRCA2, DNHD1, PRPF18, MCTS1, MIER2, COL20A1, DNAL1, NFAM1, CDCA7,
PRSS50, AARSD1, DERL3, PIGF, ITFG2, TOR2A, PLAAT5, RPS17, GPR6, TCTN2, PRRX1, ZC3H8, FABP3, PXYLP1, DPH7, KNOP1, KRT84, MED12, ADAMTS6, NR2C2AP, CYP24A1, SLC24A5, NRG4, BEAN1, PRLHR,
TMEM114, SIRT4, GALC, CYP2U1, RNF38, NT5DC1, NAGK, ANAPC13, ZNF560, DND1, THNSL2, MED23, AADACL4, TADA2B, POLR2A, MRPL9, GPR180, GINS1, BARX2, AAAS, DMBX1, PYROXD2, MED10, TEX35, ZNF3,
LPCAT1, MIEN1, APOBR, MALSU1, PCDHB5, HSD3B2, DNAJB7, TEFM, EMC6, ENY2, PYCR2, NPY2R, METTL23, ZDHHC1, SMG8, CYTH1, PCBD2, UCK1, TMEM247, LRRC14, MGARP, CRX, ART4, TSPAN15, LENEP,
PPCDC, EPS8L1, GALNT2, CHRNB1, CEP295NL, PRDM4, AASS, SLC17A2, FKBP11, C22orf23, TOP3A, KRT17, ARID3A, ADAMTS18, DTWD2, CIMAP1C, CEP89, SNRPD3, GOLGB1, ASB9, SYNC, ARL6, REC114, AJUBA, CPNE3,
MORN3, TRIM27, MGAM, ACP1, ADAMTS17, APEX2, IFT27, EIF2A, TMEM185A, RALGPS1, BRAP, NPC1L1, SPRR1A, INTS12, IPO5, KCNQ5, DACH2, DNAH9, HSD17B10, TMTC1, KLHL15, POPDC2, LRRC30, MFSD11, TMEM80,
PLA2G2F, EME1, CFAP58, LIN52, ING3, TMC4, OTULINL, PRKAB1, CCDC178, GNG10, PAK1IP1, MAP9, MARS2, TRUB1, OSTM1, NHEJ1, SMARCA4, H2AC15, SMIM23, PRSS27, PRSS35, RNF186, CCDC32, CDC14A, TECPR2,
APOO, SLC33A1, CXCL16, DNAJC3, TPH1, SCN7A, DUSP14, NUCB2, CFTR, NOPCHAP1, CNGA2, ZNF511, CKAP2L, MYCT1, PCSK5, PTGS2, FAM184A, KLKB1, RALB, ACTL6A, GPHA2, CELA2A, LOC100130301, USP43, EXOC7,
SLC61A1, STX11, RD3, CCDC180, TBC1D10C, LIN7C, CDKL1, LCOR, ROCK1, CRYBA2, CCDC57, TNFRSF10A, IRGC, PPP1R15B, TMEM255B, PRKAR2A, MISO1, ME2, TRIM24, TBC1D19, CSPP1, ATG7, DNAJB4, MAOA, CCL17,
ODAD3, NFKBID, TRPM5, LSM10, TCP11L1, RPA2, INHBE, SLC5A9, UBE2U, PARPBP, NANOG, F7, SENP5, POT1, HMCN1, RYR3, FAM53C, COL9A1, APLF, SLC25A31, HOXB3, BRIP1, CIMIP5, SELP, MREG,
SNX13, RPL30, ADAMTS10, PTPN1, ASF1B, PAICS, PSEN2, GSTM2, SPRTN, LSG1, SMU1, ALKBH1, RANBP6, YARS2, PCYT1B, BDP1, LOC728763, ABHD12B, DNAJA4, PGAP3, CASP8, STK11IP, DGUOK, HYPK, STX3,
L3HYPDH, HOXB13, DDX18, PLEKHM1, MFSD12, MSH5, CEP20, P2RY6, DNAAF19, MYBL2, GJA3, EDEM1, PHYKPL, UBQLN2, FZD7, ZNF579, MTIF3, CCDC71L, AASDH, CHRNA2, RBBP9, GALNT4, SRBD1, ABCA4, CLK2,
TTC27, MNX1, RNF19B, VCPKMT, LRRC46, FANK1, CPA5, MR1, ATG16L1, MTRFR, SNX31, BATF2, PRDX2, LSM1, TAPT1, LGALS12, AICDA, HDAC4, COPS7A, S100A13, TPGS1, XRRA1, IFT81, CHMP3, ZNF879,
NMT2, GNAI3, UBE2E2, BOC, SLFNL1, PIGK, BTG1, CPNE2, CAND2, ROR1, FAM81B, USP16, S100G, EMC7, EEF1E1, SAXO4, REV3L, CTDP1, HACL1, DYDC1, TRIM39, LRRC73, MOB3A, TRMT11, LMCD1,
WNT8B, WDR74, GCNT1, MORC2, PCDH8, TM7SF2, ALPK2, TMC3, RAB4B, FOXJ3, EIF2B4, DHRS7, TMEM40, GYG1, CPVL, ZNF208, BTAF1, MAGEB16, RBM11, DDAH2, GALNT7, TTLL11, ALDH1A3, NDUFAF1, SPRY2,
NCF2, IL6, P2RX4, WDR4, CS, TRAF1, RIBC2, CFAP69, ABCD2, PCLAF, WNT16, FRMPD4, VMA22, RNF121, TMEM186, GPR61, SUSD3, RRM2, ANKRD39, TAS2R41, HEY1, POLR1D, ARK2C, YEATS4, SLC22A16,
TMCO6, SULT1C2, QRICH1, CHAC1, NR0B2, TPP2, DDX11, DYNLT4, LIPN, BLTP3A, CEPT1, SYT5, KDM4D, IDH3A, TYW3, PIERCE1, NIT2, COG4, NAV1, DNAJC1, COPZ1, UQCR10, CDK15, SEC11A, TP63,
IBSP, STAB2, PYY, FPGS, POLR3E, PTRH2, JUNB, RNF166, C9orf85, SPRY4, FNDC5, CREB3, SDF2L1, PIWIL2, MACROD2, PEMT, CXXC4, THUMPD2, UFL1, WLS, OR1D2, ELMOD2, PSMB2, FRRS1L, RAB39B,
DNAAF5, BTBD1
